PMC6101942-elife-35786-supp4.xlsx-NMP-NC D6 VS NMPs-up-Unnamed 0
Homo sapiens, Enrichr library Rummagene signatures

Study: PMC6101942
Set type: gene sets mined from supplementary tables of open-access papers
Resource: https://rummagene.com/

Labelled up (83):
HOXB7 ZNF804A MPZ NID1 COL11A2 MOXD1 SULF1 TFAP2A ERBB3 ITGA8 MUSTN1 HOXB9 HOXB6 IGFBP3 RHOJ ZBTB16 SNAI2 TSHZ2 NAV3 KCNE1 HHIP CCDC3 DLC1 BOC EYA4
CDH6 PLP1 ASXL3 CNTN4 LPAR6 ENC1 IGF2 PMP22 PRKD1 UNC5C FLRT3 ADAM12 GREM1 RHOB PTN BCAR3 ZSWIM6 LYPD1 TTYH1 GFRA1 SCRG1 INSC GFRA3 RND3 NPR3
GAS7 RFTN2 GFRA2 GSTM3 BCHE EDNRA TRIM9 HOXC9 HOXA7 SPHK1 PLK2 MEF2C NR2F2 OSBPL10 TFAP2B KCNK5 TBX2 SERPINB9 ABCG2 ATRNL1 GNG2 ETS1 PLAT PAX3 NDP
DAAM2 SOX10 NGFR NR2F1 LSAMP MGLL EPS8 SOX5
